Curated Gene Ontology annotations of one organism
Evidence codes: EXP inferred from experiment; IDA direct assay; ISS sequence or structural similarity; ND no data

2-oxoglutarate-dependent dioxygenase activity (molecular function, GO:0016706)
- CPIJ008401 (Bifunctional lysine-specific demethylase and histidyl-hydroxylase NO66): enables, ISS

5'-3' DNA helicase activity (molecular function, GO:0043139)
- 6051515 (DNA 5'-3' helicase): enables, ISS

AMPylase activity (molecular function, GO:0070733)
- CPIJ001789 (Protein adenylyltransferase Fic): enables, ISS

ATP binding (molecular function, GO:0005524)
- CPIJ003765 (Regulator of telomere elongation helicase 1 homolog): enables, ISS

DNA binding (molecular function, GO:0003677)
- ken2 (Transcription factor Ken 2): enables, ISS
- ken1 (Transcription factor Ken 1): enables, ISS

DNA helicase activity (molecular function, GO:0003678)
- CPIJ003765: enables, ISS

DNA-binding transcription factor activity (molecular function, GO:0003700)
- dan (Protein distal antenna): enables, ISS
- ken2: enables, ISS
- abd-A (Homeobox protein abdominal-A homolog): enables, ISS
- ken1: enables, ISS

GTPase activity (molecular function, GO:0003924)
- CPIJ005834 (Elongation factor G, mitochondrial): enables, ISS
- CPIJ000374 (Ribosome-releasing factor 2, mitochondrial): enables, ISS

IgE binding (molecular function, GO:0019863)
- D7L2 (Long form salivary protein D7L2): enables, IDA PMID:32099589
- D7L1 (Long form salivary protein D7L1): enables, IDA PMID:32099589

UDP-glucosyltransferase activity (molecular function, GO:0035251)
- CPIJ013394 (O-glucosyltransferase rumi homolog): enables, ISS

acetylcholinesterase activity (molecular function, GO:0003990)
- ACE-1 (Acetylcholinesterase): enables, EXP PMID:12736674

actin binding (molecular function, GO:0003779)
- Moe (Moesin/ezrin/radixin homolog 1): enables, ISS

blue light photoreceptor activity (molecular function, GO:0009882)
- cry (Cryptochrome-1): enables, ISS

chromatin binding (molecular function, GO:0003682)
- caly (Ubiquitin carboxyl-terminal hydrolase calypso): enables, ISS

cysteine-type deubiquitinase activity (molecular function, GO:0004843)
- caly: enables, ISS

cytochrome-c oxidase activity (molecular function, GO:0004129)
- COII (Cytochrome c oxidase subunit 2): enables, ISS

double-stranded DNA endonuclease activity (molecular function, GO:1990238)
- CpipJ_CPIJ009133 (Salivary endonuclease): enables, IDA PMID:16809456

flavin adenine dinucleotide binding (molecular function, GO:0050660)
- cry: enables, ISS

histone H3K36 demethylase activity (molecular function, GO:0051864)
- CPIJ008401: enables, ISS

histone H3K4me/H3K4me2/H3K4me3 demethylase activity (molecular function, GO:0034647)
- CPIJ008401: enables, ISS

histone H3R17 methyltransferase activity (molecular function, GO:0035642)
- Art4 (Histone-arginine methyltransferase CARMER): enables, ISS

histone H3R2 methyltransferase activity (molecular function, GO:0070611)
- Art4: enables, ISS

histone H3R26 methyltransferase activity (molecular function, GO:0140903)
- Art4: enables, ISS

iron ion binding (molecular function, GO:0005506)
- CPIJ008401: enables, ISS

iron-sulfur cluster binding (molecular function, GO:0051536)
- CPIJ014142 (Cytosolic Fe-S cluster assembly factor NUBP1 homolog): enables, ISS

microtubule binding (molecular function, GO:0008017)
- hook (Protein hook): enables, ISS

molecular_function (molecular function, GO:0003674)
- cue (Protein cueball): enables, ND
- WDY (WD repeat-containing protein on Y chromosome): enables, ND
- CPIJ010681 (Coiled-coil domain-containing protein 22 homolog): enables, ND

molybdenum cofactor sulfurtransferase activity (molecular function, GO:0008265)
- mal1 (Molybdenum cofactor sulfurase 1): enables, ISS
- mal2 (Molybdenum cofactor sulfurase 2): enables, ISS

molybdopterin synthase activity (molecular function, GO:0030366)
- Mocs2 (Molybdopterin synthase catalytic subunit): contributes to, ISS

molybdopterin-synthase sulfurtransferase activity (molecular function, GO:0061604)
- CPIJ001621 (Adenylyltransferase and sulfurtransferase MOCS3): enables, ISS

muscle alpha-actinin binding (molecular function, GO:0051371)
- 6044694 (Uncharacterized protein): enables, ISS

protein-arginine omega-N asymmetric methyltransferase activity (molecular function, GO:0035242)
- Art4: enables, ISS

protein-arginine omega-N monomethyltransferase activity (molecular function, GO:0035241)
- Art4: enables, ISS

protein-arginine omega-N symmetric methyltransferase activity (molecular function, GO:0035243)
- Art7 (Protein arginine N-methyltransferase 7): enables, ISS

single-stranded DNA binding (molecular function, GO:0003697)
- 6051515: enables, ISS

translation elongation factor activity (molecular function, GO:0003746)
- CPIJ005834: enables, ISS

translation initiation factor activity (molecular function, GO:0003743)
- eIF3-S9 (Eukaryotic translation initiation factor 3 subunit B): enables, ISS

trehalose transmembrane transporter activity (molecular function, GO:0015574)
- Tret1 (Facilitated trehalose transporter Tret1): enables, ISS

zinc ion binding (molecular function, GO:0008270)
- RpS29 (Small ribosomal subunit protein uS14): enables, ISS

PR-DUB complex (cellular component, GO:0035517)
- caly: part of, ISS

PeBoW complex (cellular component, GO:0070545)
- CPIJ001500 (Ribosome biogenesis protein WDR12 homolog): part of, ISS

SMC loading complex (cellular component, GO:0032116)
- CPIJ012302 (MAU2 chromatid cohesion factor homolog): part of, ISS

actin cytoskeleton (cellular component, GO:0015629)
- 6044694: located in, ISS

adherens junction (cellular component, GO:0005912)
- Moe: located in, ISS

cellular_component (cellular component, GO:0005575)
- cue: is active in, ND
- WDY: is active in, ND
- CPIJ010681: is active in, ND

chromatin (cellular component, GO:0000785)
- caly: located in, ISS
- CPIJ012302: located in, ISS

cytoplasm (cellular component, GO:0005737)
- Art4: located in, ISS
- king-tubby2 (Protein king tubby 2): located in, ISS
- PrBP (Probable cGMP 3',5'-cyclic phosphodiesterase subunit delta): located in, ISS
- RpS29: located in, ISS
- cry: located in, ISS
- king-tubby1 (Protein king tubby 1): located in, ISS

cytosol (cellular component, GO:0005829)
- CPIJ015900 (Cytoplasmic tRNA 2-thiolation protein 2): located in, ISS
- CPIJ001621: located in, ISS
- CPIJ014142: located in, ISS

cytosolic small ribosomal subunit (cellular component, GO:0022627)
- RpS29: part of, ISS

endoplasmic reticulum lumen (cellular component, GO:0005788)
- CPIJ013394: located in, ISS

endoplasmic reticulum membrane (cellular component, GO:0005789)
- Ddrgk1 (DDRGK domain-containing protein 1): located in, ISS

endosome (cellular component, GO:0005768)
- hook: located in, ISS

eukaryotic translation initiation factor 3 complex (cellular component, GO:0005852)
- eIF3-S9: part of, ISS

exon-exon junction complex (cellular component, GO:0035145)
- Pym (Partner of Y14 and mago): part of, ISS

extracellular region (cellular component, GO:0005576)
- CpipJ_CPIJ009133: located in, IDA PMID:16809456

membrane (cellular component, GO:0016020)
- CPIJ001789: located in, ISS

mitochondrial inner membrane (cellular component, GO:0005743)
- COII: located in, ISS

mitochondrial nucleoid (cellular component, GO:0042645)
- 6051515: located in, ISS

mitochondrion (cellular component, GO:0005739)
- CPIJ019830 (Succinate dehydrogenase assembly factor 2, mitochondrial): located in, ISS

molybdopterin synthase complex (cellular component, GO:1990140)
- Mocs2: part of, ISS

neuromuscular junction (cellular component, GO:0031594)
- Fsn (F-box/SPRY domain-containing protein 1): located in, ISS

nucleoplasm (cellular component, GO:0005654)
- CPIJ012302: located in, ISS

nucleus (cellular component, GO:0005634)
- dan: located in, ISS
- Art4: located in, ISS
- ken2: located in, ISS
- king-tubby2: located in, ISS
- CPIJ003765: located in, ISS
- PrBP: located in, ISS
- caly: located in, ISS
- cry: located in, ISS
- CPIJ008401: located in, ISS
- ken1: located in, ISS
- CPIJ012302: located in, ISS
- king-tubby1: located in, ISS

plasma membrane (cellular component, GO:0005886)
- CPIJ014330 (Sensory neuron membrane protein 1): located in, ISS
- Moe: located in, ISS
- Tret1: located in, ISS

ribosome (cellular component, GO:0005840)
- RpS29: part of, ISS

rough endoplasmic reticulum (cellular component, GO:0005791)
- RpS29: located in, ISS

synapse (cellular component, GO:0045202)
- Fsn: located in, ISS

Mo-molybdopterin cofactor biosynthetic process (biological process, GO:0006777)
- mal1: involved in, ISS
- Mocs2: involved in, ISS
- CPIJ001621: involved in, ISS
- mal2: involved in, ISS

antennal development (biological process, GO:0007469)
- dan: involved in, ISS

anterior/posterior pattern specification (biological process, GO:0009952)
- abd-A: involved in, ISS

biological_process (biological process, GO:0008150)
- WDY: involved in, ND
- CPIJ010681: involved in, ND

chromatin remodeling (biological process, GO:0006338)
- Art4: involved in, ISS

compound eye development (biological process, GO:0048749)
- dan: involved in, ISS

cytoplasmic translation (biological process, GO:0002181)
- RpS29: involved in, ISS

cytoskeleton-dependent intracellular transport (biological process, GO:0030705)
- hook: involved in, ISS

endocytosis (biological process, GO:0006897)
- hook: involved in, ISS

epigenetic regulation of gene expression (biological process, GO:0040029)
- caly: involved in, ISS

establishment or maintenance of epithelial cell apical/basal polarity (biological process, GO:0045197)
- Moe: involved in, ISS

female analia development (biological process, GO:0045497)
- ken2: involved in, ISS
- ken1: involved in, ISS

female genitalia development (biological process, GO:0030540)
- ken2: involved in, ISS
- ken1: involved in, ISS

heterochromatin formation (biological process, GO:0031507)
- caly: involved in, ISS

iron-sulfur cluster assembly (biological process, GO:0016226)
- CPIJ010948 (Probable cytosolic Fe-S cluster assembly factor CPIJ010948): involved in, ISS
- CPIJ014142: involved in, ISS

maintenance of mitotic sister chromatid cohesion (biological process, GO:0034088)
- CPIJ012302: involved in, ISS

male analia development (biological process, GO:0045496)
- ken2: involved in, ISS
- ken1: involved in, ISS

male genitalia development (biological process, GO:0030539)
- ken2: involved in, ISS
- ken1: involved in, ISS

maturation of LSU-rRNA from tricistronic rRNA transcript (SSU-rRNA, 5.8S rRNA, LSU-rRNA) (biological process, GO:0000463)
- CPIJ001500: involved in, ISS

mitochondrial DNA replication (biological process, GO:0006264)
- 6051515: involved in, ISS

mitochondrial electron transport, succinate to ubiquinone (biological process, GO:0006121)
- CPIJ019830: involved in, ISS

mitochondrial translation (biological process, GO:0032543)
- CPIJ000374: involved in, ISS

mitochondrial translational elongation (biological process, GO:0070125)
- CPIJ005834: involved in, ISS

negative regulation of DNA-templated transcription (biological process, GO:0045892)
- cry: involved in, ISS
- CPIJ008401: involved in, ISS

negative regulation of synaptic assembly at neuromuscular junction (biological process, GO:0045886)
- dbo (Kelch-like protein diablo): involved in, ISS
- Fsn: involved in, ISS

neuromuscular synaptic transmission (biological process, GO:0007274)
- Fsn: involved in, ISS

nuclear-transcribed mRNA catabolic process, nonsense-mediated decay (biological process, GO:0000184)
- CPIJ003128 (Nonsense-mediated mRNA decay factor SMG8): involved in, ISS
- Pym: involved in, ISS

peptidyl-arginine methylation, to asymmetrical-dimethyl arginine (biological process, GO:0019919)
- Art4: involved in, ISS

protein O-linked glycosylation via glucose (biological process, GO:0180059)
- CPIJ013394: involved in, ISS

protein adenylylation (biological process, GO:0018117)
- CPIJ001789: involved in, ISS

protein maturation (biological process, GO:0051604)
- Ciao1 (Probable cytosolic iron-sulfur protein assembly protein Ciao1): involved in, ISS

protein-FAD linkage (biological process, GO:0018293)
- CPIJ019830: involved in, ISS

regulation of DNA-templated transcription (biological process, GO:0006355)
- dan: involved in, ISS
- Art4: involved in, ISS
- ken2: involved in, ISS
- abd-A: involved in, ISS
- ken1: involved in, ISS

regulation of cell-matrix adhesion (biological process, GO:0001952)
- 6044694: involved in, ISS

regulation of circadian rhythm (biological process, GO:0042752)
- cry: involved in, ISS

regulation of double-strand break repair via homologous recombination (biological process, GO:0010569)
- CPIJ003765: involved in, ISS

regulation of translational initiation (biological process, GO:0006446)
- eIF3-S9: involved in, ISS

ribosome disassembly (biological process, GO:0032790)
- CPIJ000374: involved in, ISS

segment specification (biological process, GO:0007379)
- dan: involved in, ISS

tRNA thio-modification (biological process, GO:0034227)
- CPIJ015900: involved in, ISS

tRNA wobble uridine modification (biological process, GO:0002098)
- CPIJ015900: involved in, ISS

trehalose transport (biological process, GO:0015771)
- Tret1: involved in, ISS

Organism: Culex quinquefasciatus
